LPAR6 (Homo sapiens): relations recorded in curated interaction databases

LPAR6 interacts with ABCB8 (IntAct/BioGRID) [PMID 26186194, 28514442, 33961781]; ABHD17A (IntAct/BioGRID) [PMID 28514442]; ALG10 (BioGRID) [PMID 26186194]; ANP32B (HPRD) [PMID 9285060]; ARL5B (IntAct/BioGRID) [PMID 26186194, 28514442]; ARL6IP5 (IntAct/BioGRID) [PMID 26186194, 28514442]; ATL2 (IntAct/BioGRID) [PMID 26186194, 28514442]; ATL3 (IntAct/BioGRID) [PMID 26186194, 28514442, 33961781]; ATM (BioGRID) [PMID 26186194]; ATP8B2 (BioGRID) [PMID 26186194, 33961781]; BDH1 (BioGRID) [PMID 26186194]; BRAT1 (BioGRID) [PMID 26186194, 33961781]; CAV1 (IntAct/BioGRID) [PMID 26186194, 28514442, 33961781]; CHUK (HPRD) [PMID 14743216]; COG1 (BioGRID) [PMID 26186194]; CUL1 (HPRD) [PMID 14743216]; DEGS1 (IntAct/BioGRID) [PMID 26186194, 28514442]; DMD (IntAct/BioGRID) [PMID 26186194, 28514442, 33961781]; EMP1 (IntAct/BioGRID) [PMID 32296183]; ERBB2 (BioGRID) [PMID 26186194]; EXOC2 (BioGRID) [PMID 26186194]; FASTKD1 (BioGRID) [PMID 26186194]; FBXW11 (HPRD) [PMID 14743216]; GAPDHS (BioGRID) [PMID 33961781]; GET1 (BioGRID) [PMID 26186194].
LPAR6 interacts with GLMN (BioGRID) [PMID 26186194]; GPR89A (BioGRID) [PMID 26186194]; GPR89B (BioGRID) [PMID 26186194]; HBA1 (BioGRID) [PMID 33961781]; HBA2 (BioGRID) [PMID 33961781]; HBB (BioGRID) [PMID 33961781]; HYCC1 (IntAct/BioGRID) [PMID 26186194, 28514442, 33961781]; IKBKB (HPRD) [PMID 14743216]; IKBKG (HPRD) [PMID 14743216]; INTS3 (BioGRID) [PMID 26186194]; IPO11 (BioGRID) [PMID 26186194, 33961781]; IQGAP2 (HPRD) [PMID 14743216]; JAK1 (IntAct/BioGRID) [PMID 26186194, 28514442, 33961781]; KDELR3 (IntAct/BioGRID) [PMID 26186194, 28514442]; KNTC1 (BioGRID) [PMID 26186194]; KPNA2 (HPRD) [PMID 14743216]; LMBR1 (BioGRID) [PMID 26186194]; LMBRD2 (IntAct/BioGRID) [PMID 26186194, 28514442, 33961781]; LPCAT3 (IntAct/BioGRID) [PMID 26186194, 28514442]; LRIG3 (BioGRID) [PMID 26186194]; LRPPRC (HPRD) [PMID 14743216]; MCC (HPRD) [PMID 14743216]; MT-ND1 (IntAct/BioGRID) [PMID 26186194, 28514442]; MTIF2 (HPRD) [PMID 14743216]; MTX3 (IntAct/BioGRID) [PMID 26186194, 28514442, 33961781].
LPAR6 interacts with NDUFC2 (IntAct/BioGRID) [PMID 28514442]; NFKB1 (HPRD) [PMID 14743216]; NFKB2 (HPRD) [PMID 14743216]; NFKBIB (HPRD) [PMID 14743216]; NLRX1 (BioGRID) [PMID 26186194]; NOLC1 (HPRD) [PMID 10567578]; ORAI1 (IntAct/BioGRID) [PMID 26186194, 28514442, 33961781]; PDCD2 (HPRD) [PMID 14743216]; PDXDC1 (IntAct/BioGRID) [PMID 26186194, 28514442, 33961781]; PGAM2 (BioGRID) [PMID 33961781]; PKP2 (IntAct/BioGRID) [PMID 26186194, 28514442, 33961781]; POLR1B (HPRD) [PMID 14743216]; POLR1D (HPRD) [PMID 14743216]; POLR1E (HPRD) [PMID 14743216, 15226435]; POLR1G (HPRD) [PMID 14743216]; POLR2H (HPRD) [PMID 14743216]; POLR2L (HPRD) [PMID 14743216]; PTPRD (IntAct/BioGRID) [PMID 26186194, 28514442, 33961781]; PXMP2 (BioGRID) [PMID 26186194, 33961781]; RAB32 (IntAct/BioGRID) [PMID 28514442]; RARS2 (BioGRID) [PMID 26186194]; RASAL2 (HPRD) [PMID 14743216]; REL (HPRD) [PMID 14743216]; RELA (HPRD) [PMID 14743216]; RPRM (IntAct/BioGRID) [PMID 32296183].
LPAR6 interacts with RRN3 (HPRD) [PMID 11250903]; RTN4 (BioGRID) [PMID 33961781]; SEC22A (IntAct/BioGRID) [PMID 32296183]; SFXN5 (IntAct/BioGRID) [PMID 26186194, 28514442, 33961781]; SIRT7 (BioGRID) [PMID 26867678]; SKP1 (HPRD) [PMID 14743216]; SLC25A24 (IntAct/BioGRID) [PMID 26186194, 28514442]; SLC38A2 (IntAct/BioGRID) [PMID 28514442, 33961781]; SLC5A3 (BioGRID) [PMID 26186194]; SLC7A3 (IntAct/BioGRID) [PMID 26186194, 28514442]; SMIM3 (IntAct/BioGRID) [PMID 32296183]; STK17B (IntAct/BioGRID) [PMID 26186194, 28514442]; STX10 (IntAct/BioGRID) [PMID 26186194, 28514442, 33961781]; TAF1C (HPRD) [PMID 11250903]; TMEM184B (IntAct/BioGRID) [PMID 26186194, 28514442]; TNPO2 (BioGRID) [PMID 26186194]; TSPAN15 (IntAct/BioGRID) [PMID 26186194, 28514442, 33961781]; TTI1 (BioGRID) [PMID 26186194]; TUBGCP3 (BioGRID) [PMID 26186194, 33961781]; TYK2 (BioGRID) [PMID 26186194]; UBTF (HPRD) [PMID 11250903]; VMP1 (BioGRID) [PMID 26186194, 33961781]; ZDHHC17 (BioGRID) [PMID 26186194].